GO term: peptidyl-histidine dioxygenase activity
Species: Xenopus laevis
Database: Gene Ontology annotations
Description: Catalysis of the reaction: L-histidyl-[protein] + 2-oxoglutarate + O2 = (3S)-3-hydroxy-L-histidyl-[protein] + succinate + CO2.
Identifier: GO:0036139
Synonyms: protein-L-histidine (3S)-3-hydroxylase
Parent terms: is a 2-oxoglutarate-dependent dioxygenase activity; is a catalytic activity, acting on a protein
Aspect: molecular function
Evidence codes: IEA electronic annotation

Genes annotated directly (2):
- riox1.L (ribosomal oxygenase 1 L homeolog): enables, IEA
- riox2.L (ribosomal oxygenase 2 L homeolog): enables, IEA
